GO term: regulation of mitochondrial gene expression
Species: Drosophila melanogaster
Database: Gene Ontology annotations
Description: Any process that modulates the frequency, rate or extent of mitochondrial gene expression. Gene expression is the process in which a gene's coding sequence is converted into a mature gene product (protein or RNA).
Identifier: GO:0062125
Parent terms: is a regulation of gene expression
Regulates: regulates mitochondrial gene expression
Child terms with annotated genes: regulation of mitochondrial translation (8); regulation of mitochondrial transcription (4)
Aspect: biological process
Evidence codes: IMP mutant phenotype

Genes annotated directly (1):
- bsf (bicoid stability factor): involved in, IMP PMID:28814717

Further genes annotated to more specific terms (11):
Lrpprc2 CG4884 CG13458 SLIRP2 CrebA Jig CG4957 CG7849 mTerf3 CG11679 CG31244
